Transcription factor: KDM5B (lysine demethylase 5B)
Species: Homo sapiens
Database: TransmiR v3, literature

Repressed microRNAs (10):
- hsa-mir-141: feedback loop; PMID 23759590
- hsa-mir-125a: PMID 21969366
- hsa-mir-140: acute myeloid leukemia cells, ChIP; PMID 38296629
- hsa-mir-429: PMID 23759590
- hsa-mir-31: PMID 25927669
- hsa-let-7e: PMID 21969366
- hsa-mir-200c: PMID 23759590
- hsa-mir-99b: PMID 21969366
- hsa-mir-200a: PMID 23759590
- hsa-mir-200b: PMID 23759590
